microRNA set: NCOR1
Species: Homo sapiens
Database: miEAA, miRTarBase mature

microRNAs (6):
- hsa-let-7b-5p
- hsa-miR-1301-3p
- hsa-miR-320a-3p
- hsa-miR-34a-3p
- hsa-miR-484
- hsa-miR-615-3p
